GeneRIF Biological Term Annotations
Organism: Homo sapiens
Source: Harmonizome
Statements describing functions of genes distilled from biomedical publications

tractinduced: HSPA1A, HSPH1
differentiationplasticity: EFNB2, EPHB4
pathways1: IL17A, JAK1, MAP3K7, TRAF3IP2, TRAF6
domainthe: AP1G1, SSBP1
transcriptioninduced: BRCA1, EXO1, FEN1, RBM6, TOP1
ofucose: NOTCH1, POFUT1
lipidrelated: NR1H4, SLC27A6
factor15: GDF15, HAMP
levelspgrn: GRN, LRRK2
ivorian: LPA, NOS3
leukemiasmall: AICDA, LEF1, ZAP70
ibbeta: GP1BB, YWHAQ
factor1independent: HIF1A, MYC, SP1, VEGFA
alcoholassociated: ANKK1, BRCA1, PRF1
leveldependent: AXIN1, BDNF, RGS4, SNCA
synthesiscell: PRKG1, SRC
membranelike: ACTN1, APP, BAX, DNM1L, IAPP, SH3GLB1
factoregf: CSNK2A1, EGFR, HDAC2
ivdwith: ACADS, IVD
cancerresistant: ABCG2, AKT1, EGFR
tip49a: RUVBL1, RUVBL2
responsespecific: ATF6, XBP1
ivs2011delt: ENPP1, LEPR
membraneis: LCP2, VAV3
transcriptionbiochemical: POU5F1, SOX2
pathwaybased: HLA-DPB1, INSR, TACC3
tumor1: KDR, TERT, TP53, WT1
cancerpca: AR, SIM2
factor2alpha: EIF2AK2, EPAS1, HIF1A, KDR, NOX4, VEGFA
rategfr: CRP, TXN
